Organism: Drosophila melanogaster
Source: GTRD 18.06
Method: at least one ChIP-seq meta-cluster of the factor in the promoter, -1000 to +100 bp from the transcription start site

Bound genes (950):
Hex-A, CG7841, CR33222, Dus3, Vha100-2, snoRNA:Psi28S-2949, RpL37A, eIF2Bdelta, snoRNA:Or-CD11a, tank, kel, TP53INP, lncRNA:CR44994, roh, TTLL5, CG14683, nero, snoRNA:Me28S-U1848, FoxK, CG14650, Fbw5, RpLP1, Art3, Gp93, Reg-5,
eEF5, Dbp45A, CheA56a, GlnRS, sls, Atf3, CG4049, CG31886, snoRNA:Me28S-G3081a, CG12236, Regnase-1, Reps, snoRNA:Psi18S-1347a, CG4338, RpL10Ab, Vps36, htk, asRNA:CR46005, lncRNA:CR44294, bnl, CG3085, Msp300, CG17127, eIF3f1, CG10324,
CG42613, tty, eIF6, CG14434, CG9849, Nle, p53, RpS18, CG34164, Reph, CG14610, RpL36, mRpS23, MFS18, Glo1, snoRNA:Me18S-G1620, P58IPK, CG32022, eEF1gamma, kra, Uhg4, Gprk2, CG14352, Sf3b1, CG30373,
eIF2A, CG1354, magu, RpL10, snoRNA:Me28S-A2113, csw, Brf, Mt2, RpL24, RpS11, CG3919, CG8545, yps, mats, CG10214, RpS13, Lrp4, CG15514, conv, CG1074, ast, CG6345, CG7148, CG9890, scaRNA:MeU5-G38,
CG15390, sds22, LysRS, asRNA:CR45620, RpS8, lncRNA:CR45433, CG4198, PTPMT1, ppan, CG30414, Ppcdc, CG8306, Snx3, CG2260, FBgn0086082, beta-PheRS, asRNA:CR45895, Ns3, moody, asRNA:CR44512, CG14965, r-l, RpL26, snoRNA:Psi28S-1153, r2d2,
CG5114, CG2656, D19B, Arp3, Tpr2, Tim10, nop5, pug, Dhc36C, Pect, fs(1)K10, PolrMT, CG9853, Tapdelta, CG4297, CG18622, pzg, snoRNA:U49:66Db, Ugalt, CG2004, Ent2, papi, CG7536, CG4069, snoRNA:2R:9445205,
l(3)07882, Gs2, Ssl1, CG1275, PNUTS, Stt3A, CG11779, CG30016, snoRNA:2R:9445410, snoRNA:Psi18S-920, cos, NaCP60E, snoRNA:Me28S-A982a, CG10576, CG13919, mRpS10, CG8320, vig, l(1)G0320, CG17625, jb, CG3071, AIMP1, CG8939, l(1)G0020,
Cpr, snoRNA:Psi28S-1232, RpS7, fliI, CG5504, l(2)05287, RpL27, CG1635, Shc, MED15, Cyp6u1, Adk2, mlt, RpS4, RpL37-1, Tsp42Er, CG7029, RpL29, SpdS, CG10949, RNF220, CG10584, mRpL23, Dph4, Tina-1,
CG12773, RpL28, Nelf-E, Mtr4, snoRNA:Me28S-U2134a, mir-9378, pbl, CG9147, Rrp4, nudC, CG32982, REPTOR, Pka-R2, Rtc1, l(1)G0004, prg, Pdss2, CG31145, CG15930, Caper, TrxT, kz, Nmd3, lncRNA:CR44619, hpo,
Mic26-27, eIF3a, Nop56, Pop1, CG9799, zpg, CG4294, CG10903, Toll-7, Fhos, CG11247, 128up, Hpf1, LTV1, Mybbp1A, CG4332, Nup153, eIF2alpha, snoRNA:U49:66Da, vig2, snoRNA:Psi28S-1175a, CycT, rdgC, Rrp45, CG18128,
CG13334, snoRNA:Psi18S-1295, amon, bys, FBgn0035707, CG10053, CG15535, Kap-alpha3, mod, mbm, Mpc1, MESK2, snoRNA:Me18S-C1831, FBgn0259704, chb, CG12863, Tsp, CG12128, mRpS16, mRpL1, CG8034, RpL41, CAH3, SamDC, Patronin,
snoRNA:Psi28S-2444, FBgn0259705, CG5292, Rnp4F, lncRNA:CR31044, RpL23, CG10286, Bx, Nup160, CG13531, MYPT-75D, Sbds, PIG-F, Oga, FBgn0015393, velo, CG17187, CG45085, RpLP0-like, B52, CG18549, Chro, lncRNA:CR42794, Hexo2, HmgZ,
asRNA:CR45305, CG6511, PAN2, CG18178, sol, cpo, Lk6, CG11555, Ac78C, RpS16, Ufsp1, CG3902, CG7182, uncNacbeta, bcd, Gpat4, Top1, snoRNA:Psi18S-1377a, dnc, scaRNA:MeU5-C46, CG8490, ed, Mapmodulin, CG6470, CG5098,
RpL7, mEFTs, CG12343, Trp1, Helz, Tcs5, CG8360, CG6712, GstE13, Adsl, Ten-a, mrt, Atat, CG42724, tRNA:Trp-CCA-2-2, snoRNA:U14:30Eb, CG14174, CG8372, bves, Dus2, lncRNA:CR34335, RpS27A, S6k, spri, Tsr1,
CG17271, MESR4, RpL40, snoRNA:229, CG31789, CG7639, Agpat2, CG7668, CG1677, l(3)neo38, CG5953, CG17294, RpS30, CG5805, CycD, Nacalpha, asRNA:CR43470, CG9004, c12.2, InR, CG13192, CG4318, lncRNA:CR44810, Pde6, Hecw,
FBgn0259700, CG42854, blw, bcn92, egg, Git, snoRNA:Me28S-G3255a, Pdp1, snoRNA:Or-CD11b, Rdh1, CG3552, CG8064, CG17726, Dis3, RpL27A, RpL23A, mRpS17, cuff, CG3698, RpL36A, org-1, prage, dhd, CG8353, CG32625,
Hat1, Ptpmeg2, Cp190, CG10628, MFS10, mRpL53, stx, Hr96, asRNA:CR45928, RpL21, CG6550, NK7.1, Cyp1, RpL19, lncRNA:CR45668, da, Mccc1, MEP-1, CG32767, AspRS, CG1910, Mtap, CG10565, RpL35, lncRNA:flam,
CG4768, CG3253, AGO1, nclb, sgg, CG43191, CG42740, CG7099, CG31224, FAM21, snoRNA:Psi28S-3327a, vas, tzn, dgt5, Polr3E, Jwa, CkIalpha, RpL13A, snoRNA:Or-aca2, CG17982, snoRNA:Or-aca5, CG7737, CG5611, Boot, CG14312,
wds, CycK, TfIIA-S, lncRNA:CR44895, snoRNA:Me18S-U1356c, CG14210, RpL22, Trmt61, snoRNA:Me28S-C2645c, TAF1C-like, FBgn0028336, CG12316, snoRNA:Me28S-C3227a, Sgf29, CG5757, Smg5, Rab18, indra, CHMP2B, RpS6, Vha16-5, ArfGAP3, Pka-C1, l(3)73Ah, PNPase,
pths, Calr, RpL32, CG3702, ben, Trmt6, RpL30, Ripalpha, CG5916, krz, asRNA:CR43257, lncRNA:CR43130, CG5946, CG45049, CG14968, CG17574, CG13096, sncRNA:CR43603, CG8188, CG2059, Alg3, Rtnl1, CG3594, Sesn, snoRNA:Me28S-C3227b,
Bka, c12.1, CG4496, CG18809, CG4829, Fem-1, mbc, stwl, ItgaPS5, lost, Csl4, Dpit47, RpL8, AstA-R1, CG13921, mfrn, snoRNA:Me18S-U1356a, CG6966, milt, dup, Grx3, Nuak, lute, nanos, Nop60B,
APC10, dikar, snoRNA:Psi28S-2626, Noc1, Polr2E, RpS19a, CG34126, CG43658, CG4866, 14-3-3zeta, CG8892, Non3, Lamtor3, Ltn1, lace, CstF64, CG12194, Tmx3, COX6B, CG7728, snoRNA:Me18S-A469, CG13742, Mvd, Smyd5, CG14795,
CG13390, CG8611, dod, CG33170, CG8419, CG7943, Nelf-A, Herp, CG10353, PPO3, shams, RpL31, Hrb87F, CIA30, sea, unc-5, Polr1E, CG1785, mir-3645, FBgn0266452, CG32409, Fkbp12, Dyrk3, RpL4, RpS15Aa,
mir-4962, eEF1alpha1, elav, mRpL41, snoRNA:Me28S-A774b, snRNA:U5:35D, Lon, CG9281, snoRNA:Me18S-U1356b, Cadps, Setd3, CG11180, sloth2, tRNA:His-GTG-1-2, Orc2, CG6231, l(3)72Dn, Pal1, snoRNA:Me18S-G1952, CG12325, Rack1, CG42496, Mkk4, CG42497, Gmppa,
peng, Nnp-1, GstT4, rumi, bbx, CG10602, CG17776, nxf4, gro, MED4, CG13760, Spec2, CG13690, stmA, SLC5A11, Unr, TTLL4A, tRNA:Gln-TTG-2-1, CG30349, Rme-8, Dap160, CG7656, l(2)k09848, EMC6, Liprin-beta,
CG11444, CG30122, alphaCOP, skd, CG34396, FBgn0037636, Vha13, Elp5, pit, Fkbp14, Aatf, snoRNA:Me28S-C3420a, RpL34b, SF1, Lcp9, Usp12-46, CG31431, Nopp140, dre4, par-6, CG3156, Sas10, CG7006, CG9300, Mnn1,
RpS28b, tRNA:His-GTG-1-3, RpS27, ATPsynbeta, Psi, Noc3, Pex11ab, bic, mRpL2, Hrd3, lncRNA:CR31840, CG6724, CG4586, CR15345, CG8788, Uhg1, CG3009, CG9674, Pfdn2, CNBP, Taf2, RpS15, CG3045, CG12643, zf30C,
CG11309, U3-55K, mEFG1, S, Phyhd1, Rab30, CG4291, fy, CG5254, snoRNA:Me28S-C2645b, E23, CSN8, CG4554, TRAM, ocm, Gclm, kri, Syx4, wcd, Kots, CG32452, CG12935, mRpS11, CG11920, Polr1B,
CG8908, CalpB, CG42260, CG9107, CG6664, Mad, Dhx15, sloth1, Gapdh2, eIF2Bbeta, lncRNA:CR44773, ras, Acbp1, FBgn0026370, CG8026, Rab3GAP1, CG7632, snoRNA:Me18S-A1576, CG32115, CG10341, Mcm5, Ubc10, ph-p, rdgBbeta, Eip75B,
GAPcenA, Cth, mus81, RIOK2, Son, CG30394, RpL34a, lncRNA:CR45643, JhI-21, slim, lncRNA:CR43144, RpS9, Polr2H, Dph3, CG10375, msn, Polr2F, fws, plu, tHMG1, l(2)09851, CG42360, eEF2, snoRNA:Me28S-A1666a, bgcn,
Abcd3, ninaG, Kah, Mlc-c, CG11964, goe, RhoGAP71E, TfIIS, Hrb98DE, Elp2, Cyfip, CG12929, kraken, CG17896, aralar1, Fbxl4, CG5033, mTerf5, CG15747, snoRNA:Me28S-U2134b, Rrp5, CG9331, CG15120, CG11597, Fkbp39,
CG5276, Vha55, Txl, CenG1A, snoRNA:Or-CD8, temp, CG16903, CG2875, Rbm13, inc, RpL14, CG7692, RabGGTa, Nup58, CG7601, SelG, Tfb1, Sptz, Unc-76, cg, CG10859, Piezo, RpS3A, CG11076, snoRNA:Me28S-A774a,
lncRNA:CR44966, CG7849, snoRNA:Psi28S-2562, snoRNA:Or-CD11c, snoRNA:Psi28S-2442a, CG11857, snoRNA:Me28S-G3253, Ttd14, CG4707, Ets96B, emb, CG14339, CG11837, Hsp83, CG5199, Rok, CG32344, FBgn0014002, Mcm10, dmrt93B, CG42361, HisRS, barc, SLIRP2, snoRNA:Psi28S-2648,
CG7110, Fib, CG31174, CG3776, CBP, Ns1, mRpS18C, ais, RpL7-like, Megf8, Nct, CG42673, lncRNA:CR45187, CG13895, Rs1, CG44286, CG31510, Act5C, CG17778, Adck1, alc, ND-ASHI, Uhg2, mts, CG1142,
snoRNA:Me28S-A3407a, bel, RluA-1, Arpc2, Ing5, CG4927, CG33932, Pits, Hmt4-20, CG9626, Gar1, CG42353, CG9784, Nmda1, CG3704, CG43293, Art1, Hsp60A, Nup98-96, CG1607, deltaCOP, NimC4, RpL6, FBgn0260441, CG8132,
p24-1, CG15601, Fbxo42, Ada3, CG2794, CG9257, RpL11, msk, CG8010, CG18273, CG12974, CG11417, eEF1beta, Mal-A5, waw, yki, CG1789, RpL17, eIF3k, Dbp73D, CG3437, l(2)gd1, Uhg3, CG15019, snoRNA:U14:30Ea,
FBgn0034496, Polr1H, Rpp20, Ip259, SrpRbeta, l(2)k09022, BCAS2, RpL24-like, ppk29, CG13501, Aef1, snoRNA:Me28S-C2645a, NHP2, snoRNA:Me28S-G2173, CG11151, Z600, CG10413, Tsp42Eq, Pdrg1, CG2747, aay, Rpn5, CG3638, SkpA, CG3335,
for, solo, CCT8, CG8079, CG12299, snoRNA:Psi18S-996, cm, RpL18A, Nup37, CG13185, pelo, CG3337, Lipt2, eIF3d1, CG2217, CG33169, CG14100, CG2519, CG16972, Mtl, eIF1, CG3609, Pi3K21B, CG10555, CG33155

Factor: Alg11 (ALG11, alpha-1,2-mannosyltransferase)
